Cell type: Visceral muscle cell-3, Gut
Species: Mosquitoes
Database: singleCellBase
Papers: Heterogeneity of midgut cells and their differential responses to blood meal ingestion by the mosquito, Aedes aegypti
Tissue: Gut

Markers, PMID 33188922 (2):
muscle lim, Titin
